GO term: proton export across plasma membrane
Species: Schizosaccharomyces pombe
Database: Gene Ontology annotations
Description: The directed movement of hydrogen ions (protons) from inside a cell, across the plasma membrane and into the extracellular region.
Identifier: GO:0120029
Synonyms: hydrogen ion export across plasma membrane
Parent terms: is a export across plasma membrane; is a proton transmembrane transport
Aspect: biological process
Evidence codes: EXP inferred from experiment; IEA electronic annotation; IMP mutant phenotype

Genes annotated directly (4):
- pma1 (P3-type proton ATPase Pma1): involved in, IMP PMID:1833395; EXP PMID:40484900; IEA
- nhe1 (plasma membrane/prospore membrane sodium ion/proton antiporter Nhe1/Sod2): involved in, IEA
- sod22 (plasma membrane sodium ion/proton antiporter Sod22): involved in, IEA
- pma2 (P3-type proton ATPase Pma2): involved in, IEA
